cfa-miR-26a
Canis lupus familiaris, miRDB v6.0

Method: targets predicted by MirTarget, scored from 50 to 100; a score above 80 is most likely real

Predicted targets, score 80 to 90 (137):
ACBD5, ADAM23, ANKS1A, APP, ARPP21, ATP1A2, BAG4, BCL7B, BDP1, BHLHE40, BID, C32H4orf54, C33H3orf38, CACNA1C, CASP3, CCDC175, CDK2AP1, CEP20, CLIC4, CNTN3, COL19A1, COMMD8, CPSF2, CREBRF, CXADR,
DCBLD2, DNAJC21, DOCK4, EIF2S1, EIF5, ELAVL2, EP400, ERLIN1, ERO1B, EZH2, FAM237A, FGD1, FGF9, FRMD4B, GADD45B, GNPNAT1, GSR, HOXA9, HOXC4, HSPA4L, IFGGB1, ITPRID2, JAG1, KCNG3, KPNA6,
LEF1, LETM1, LIAS, LMAN1, LMLN, LOC102152602, LOC481650, LOXL2, LRP2BP, LRRC7, MAB21L1, MAP7, MFHAS1, MGAT4A, MIMS1, MMP12, MOB1B, MXI1, MYCBP, NAGPA, NDFIP2, ODR4, ORMDL1, PALS1, PCDH18,
PFDN4, PGRMC2, PHAF1, PHF21A, PHLDB2, PKIA, PPP1R15B, PPP1R3D, PPP2R3C, PSD3, PTPRD, RAB21, RAB31, RAB5IF, RALYL, RCN2, RDH14, RELCH, REPS2, RESF1, RFK, RIDA, RNF186, RPAP2, RPS6KA2,
RPS6KA6, RSL24D1, SBNO1, SEC24A, SEMA6D, SENP5, SH3D19, SH3RF1, SKIC3, SLC12A2, SLC24A4, SLC33A1, SLC38A2, SLC45A4, SMAD1, SNN, SPTLC3, SRGAP1, SSH2, STAC2, SYNPR, TANC2, TENT2, TMEM68, TMX1,
TNRC6C, TOP1, TP53INP1, TRIM16, TRPC5OS, TSC22D2, TTC13, UBE4B, UGT3A2, USF3, USP27X, VPS33A

Predicted targets, score 90 to 100 (81):
- ADAM19 (ADAM metallopeptidase domain 19)
- ADM (adrenomedullin)
- ARPP19 (cAMP regulated phosphoprotein 19)
- BBX (BBX high mobility group box domain containing)
- BLOC1S2 (biogenesis of lysosomal organelles complex 1 subunit 2)
- BOD1 (biorientation of chromosomes in cell division 1)
- CDK8 (cyclin dependent kinase 8)
- CHFR (checkpoint with forkhead and ring finger domains)
- CHORDC1 (cysteine and histidine rich domain containing 1)
- CILP (cartilage intermediate layer protein)
- CLASP2 (cytoplasmic linker associated protein 2)
- COL10A1 (collagen type X alpha 1 chain)
- COX7A2L (cytochrome c oxidase subunit 7A2 like)
- CPSF3 (cleavage and polyadenylation specific factor 3)
- CRADD (CASP2 and RIPK1 domain containing adaptor with death domain)
- CTH (cystathionine gamma-lyase)
- DCDC2 (doublecortin domain containing 2)
- DENND4A (DENN domain containing 4A)
- EPB41L3 (erythrocyte membrane protein band 4.1 like 3)
- EPC1 (enhancer of polycomb homolog 1)
- EPC2 (enhancer of polycomb homolog 2)
- EXOC8 (exocyst complex component 8)
- FBXL19 (F-box and leucine rich repeat protein 19)
- GABRG1 (gamma-aminobutyric acid type A receptor subunit gamma1)
- GMFB (glia maturation factor beta)
- GSK3B (glycogen synthase kinase 3 beta)
- HERC2 (HECT and RLD domain containing E3 ubiquitin protein ligase 2)
- HGF (hepatocyte growth factor)
- ITGB8 (integrin subunit beta 8)
- KLF10 (KLF transcription factor 10)
- KLHL42 (kelch like family member 42)
- LARP1 (La ribonucleoprotein 1, translational regulator)
- LIMS1 (LIM zinc finger domain containing 1)
- MAPK6 (mitogen-activated protein kinase 6)
- MTM1 (myotubularin 1)
- MTX2 (metaxin 2)
- NAP1L5 (nucleosome assembly protein 1 like 5)
- NASP (nuclear autoantigenic sperm protein)
- NCEH1 (neutral cholesterol ester hydrolase 1)
- NFE2L3 (NFE2 like bZIP transcription factor 3)
- NLK (nemo like kinase)
- OSBPL11 (oxysterol binding protein like 11)
- OTUD4 (OTU deubiquitinase 4)
- PAN3 (poly(A) specific ribonuclease subunit PAN3)
- PDCD10 (programmed cell death 10)
- PHF6 (PHD finger protein 6)
- PLEKHG1 (pleckstrin homology and RhoGEF domain containing G1)
- POLR3G (RNA polymerase III subunit G)
- PPP2R3A (protein phosphatase 2 regulatory subunit B''alpha)
- PPP3CB (protein phosphatase 3 catalytic subunit beta)
- PTGS2 (prostaglandin-endoperoxide synthase 2)
- RAP2C (RAP2C, member of RAS oncogene family)
- RBM46 (RNA binding motif protein 46)
- REST (RE1 silencing transcription factor)
- RLF (RLF zinc finger)
- RNF141 (ring finger protein 141)
- RNF6 (ring finger protein 6)
- RPGR (retinitis pigmentosa GTPase regulator)
- RSPRY1 (ring finger and SPRY domain containing 1)
- RTF1 (RTF1 homolog, Paf1/RNA polymerase II complex component)
- SACS (sacsin molecular chaperone)
- SLC25A16 (solute carrier family 25 member 16)
- SLC30A5 (solute carrier family 30 member 5)
- SRP19 (signal recognition particle 19)
- STRADB (STE20 related adaptor beta)
- SYT10 (synaptotagmin 10)
- TBC1D30 (TBC1 domain family member 30)
- TET2 (tet methylcytosine dioxygenase 2)
- TGDS (TDP-glucose 4,6-dehydratase)
- TMC7 (transmembrane channel like 7)
- TMEM106B (transmembrane protein 106B)
- TMEM184B (transmembrane protein 184B)
- TMEM59 (transmembrane protein 59)
- TMEM86A (transmembrane protein 86A)
- TRPC3 (transient receptor potential cation channel subfamily C member 3)
- TSLIG3A (tRNA splicing ligase complex subunit 3A)
- ULK2 (unc-51 like autophagy activating kinase 2)
- XPOT (exportin for tRNA)
- ZDHHC6 (zinc finger DHHC-type palmitoyltransferase 6)
- ZNF410 (zinc finger protein 410)
- ZNF608 (zinc finger protein 608)

Transcript models since retired from RefSeq, score 80 or more (375):
XM_003432550, XM_003433968, XM_003435341, XM_005615507, XM_005615509, XM_005615653, XM_005615756, XM_005615757, XM_005615758, XM_005615759, XM_005616979, XM_005616980, XM_005618097, XM_005618202, XM_005618203, XM_005619191, XM_005619241, XM_005619858, XM_005620313, XM_005621261, XM_005621293, XM_005621399, XM_005621401, XM_005621402, XM_005621403,
XM_005621404, XM_005621501, XM_005621959, XM_005621996, XM_005621998, XM_005621999, XM_005622227, XM_005622228, XM_005622377, XM_005622378, XM_005622452, XM_005623010, XM_005623066, XM_005623067, XM_005623161, XM_005623518, XM_005624234, XM_005624236, XM_005624237, XM_005624238, XM_005624306, XM_005624676, XM_005625992, XM_005626123, XM_005626462,
XM_005626679, XM_005626681, XM_005626685, XM_005626687, XM_005627072, XM_005627073, XM_005627239, XM_005627242, XM_005627243, XM_005627244, XM_005628562, XM_005628606, XM_005628738, XM_005629057, XM_005629180, XM_005629271, XM_005629272, XM_005629273, XM_005629310, XM_005629512, XM_005630067, XM_005630068, XM_005630110, XM_005630214, XM_005630655,
XM_005630656, XM_005630882, XM_005630946, XM_005631294, XM_005631824, XM_005631982, XM_005631983, XM_005631984, XM_005631985, XM_005631986, XM_005631987, XM_005632250, XM_005632267, XM_005632268, XM_005632338, XM_005632339, XM_005633240, XM_005633287, XM_005633288, XM_005633413, XM_005634187, XM_005634188, XM_005634190, XM_005634191, XM_005634192,
XM_005634193, XM_005634194, XM_005634195, XM_005634545, XM_005635189, XM_005636065, XM_005636080, XM_005636944, XM_005636996, XM_005636998, XM_005637107, XM_005637700, XM_005637941, XM_005637942, XM_005637944, XM_005637947, XM_005637948, XM_005637949, XM_005637950, XM_005637951, XM_005637952, XM_005637953, XM_005638060, XM_005638062, XM_005638142,
XM_005638143, XM_005638144, XM_005638382, XM_005638678, XM_005638725, XM_005638728, XM_005638731, XM_005638767, XM_005639479, XM_005639605, XM_005640334, XM_005640336, XM_005640337, XM_005640348, XM_005640411, XM_005640935, XM_005641817, XM_014106257, XM_014106259, XM_014106265, XM_014106268, XM_014106271, XM_014106366, XM_014106395, XM_014106612,
XM_014106613, XM_014106614, XM_014106701, XM_014106856, XM_014106875, XM_014107392, XM_014107834, XM_014107836, XM_014107998, XM_014108020, XM_014108292, XM_014108297, XM_014108298, XM_014108301, XM_014108383, XM_014108384, XM_014108385, XM_014108386, XM_014108387, XM_014108388, XM_014108389, XM_014108390, XM_014108987, XM_014108988, XM_014108989,
XM_014108990, XM_014108991, XM_014108992, XM_014108993, XM_014109036, XM_014109037, XM_014109038, XM_014109202, XM_014109288, XM_014109314, XM_014109360, XM_014109500, XM_014109501, XM_014109777, XM_014109895, XM_014110189, XM_014110190, XM_014110199, XM_014110200, XM_014110201, XM_014110231, XM_014110257, XM_014110707, XM_014110708, XM_014110709,
XM_014110710, XM_014110766, XM_014110767, XM_014110768, XM_014110769, XM_014110770, XM_014110776, XM_014110785, XM_014110787, XM_014110788, XM_014111703, XM_014111903, XM_014111917, XM_014112207, XM_014112226, XM_014112250, XM_014112266, XM_014112275, XM_014112283, XM_014112767, XM_014112917, XM_014112918, XM_014112919, XM_014113760, XM_014113761,
XM_014114367, XM_014114535, XM_014114536, XM_014114838, XM_014114867, XM_014114868, XM_014114901, XM_014114902, XM_014114904, XM_014114905, XM_014114906, XM_014114907, XM_014114988, XM_014115525, XM_014115526, XM_014115528, XM_014115529, XM_014115530, XM_014115550, XM_014115551, XM_014115552, XM_014115554, XM_014115555, XM_014115556, XM_014115557,
XM_014115558, XM_014115559, XM_014115560, XM_014115561, XM_014115562, XM_014115563, XM_014115564, XM_014115565, XM_014115566, XM_014115567, XM_014115568, XM_014115569, XM_014115570, XM_014115571, XM_014115572, XM_014115573, XM_014115628, XM_014115629, XM_014115630, XM_014115714, XM_014115914, XM_014115939, XM_014116018, XM_014116019, XM_014116020,
XM_014116396, XM_014116869, XM_014117113, XM_014117211, XM_014117332, XM_014117686, XM_014117752, XM_014117753, XM_014117754, XM_014117755, XM_014117756, XM_014117757, XM_014117797, XM_014117892, XM_014118102, XM_014118103, XM_014118104, XM_014118530, XM_014118531, XM_014118532, XM_014118665, XM_014118822, XM_014118843, XM_014118897, XM_014119017,
XM_014119018, XM_014119019, XM_014119063, XM_014119064, XM_014119065, XM_014119546, XM_014119551, XM_014119552, XM_014119578, XM_014119583, XM_014119584, XM_014119613, XM_014119614, XM_014119688, XM_014120003, XM_014120004, XM_014120005, XM_014120006, XM_014120227, XM_014120749, XM_014120762, XM_014121047, XM_014121050, XM_014121053, XM_014121055,
XM_014121056, XM_014121058, XM_014121059, XM_014121061, XM_014121062, XM_014121063, XM_014121374, XM_014121483, XM_014121528, XM_014121543, XM_014121604, XM_014121803, XM_014122424, XM_014122761, XM_014122762, XM_014122763, XM_014122768, XM_531658, XM_531700, XM_531808, XM_532888, XM_534635, XM_535568, XM_535873, XM_536364,
XM_536371, XM_537623, XM_538268, XM_538484, XM_539752, XM_540382, XM_542558, XM_542822, XM_543764, XM_545071, XM_545156, XM_545569, XM_546269, XM_546859, XM_547086, XM_547339, XM_843366, XM_844339, XM_844605, XM_845104, XM_845953, XM_848173, XM_849877, XM_856804, XM_862253
